Organism: Homo sapiens
Source: ChEA3 tissue library, adipose
Content: genes co-expressed with the factor in samples of this tissue

Co-expressed genes (299):
CTTNBP2NL, TAOK1, NBPF1, KIF27, SLC71A3P, DUXAP9, R3HDM2, POLR1HASP, PARGP1, RP11-755J8.1, ANKRD20A5P, CTC-250P20.2, VSTM2A, SPECC1L-ADORA2A, SPDYE1, AC093642.5, LRRC37BP1, SCN1A, RP11-574E24.3, RP11-381O7.3, LYPD8, ZC3H12B, PKD2L2, TUNAR, KCNJ10,
KHDRBS2, AL365273.1, ZC3H10, SHISA6, GAD1, ADAM20P1, KCNJ13, NKAPP1, ESRRAP2, SDHAP1, SCN3A, CSNK1G1, BMS1P4, OR2A1, PDXDC2P, PDPK2P, SYT16, CTB-167G5.6, ZNF839, RP3-449O17.1, ASXL3, YTHDF3, BMS1P2, FER1L5, CPSF1P1,
SERTAD4BP, RP11-295P9.13, MATN1, ZNF154, ALG1L2, RP11-506B6.7, RP11-353N4.5, TIRAP, SMIM31, SLC25A24P1, CASP8AP2, AC012501.3, RBFOX1, AF011889.5, HNRNPU, SYT13, TUBA3D, ZNF718, SLC6A19, ANKRD18A, BMS1P22, FSTL5, RP11-458D21.5, CD99P1, CFAP47,
CTNNA2, CLSTN2, NFATC3, AC007875.2, AC129778.2, BP-2171C21.2, TAF1, PRSS51, HSD3BP4, SUGT1P3, AC092835.2, CSPG4P10, CC2D2B, RP11-23J9.7, RP13-33H18.1, CTD-2666L21.1, VPS11, RFPL1, BMS1P17, RAB28P5, EEF1DP7, RP11-184J23.2, SERPINA15P, TRIM31, CLCA4,
RP11-885B4.2, TSSK1B, LINC00674, CCDC196, PCBP2, RP11-330M2.4, RPL23AP18, TAS2R12P, SLC6A17, MGAM2, RP11-236F9.2, OR52H2P, RP11-43F13.1, ENPP7P1, RP11-403I13.4, RP5-1099D15.1, ANKRD20A1, RP11-686G8.1, RUNDC3A, SERTM2, KIZ, ALPP, EIF4ENIF1, AC016582.2, CEP164P1,
TTC6, SPDYE18, RP11-119D9.4, CARD14, ANKFN1, LASP1NB, INSL6, NKX6-2, ENPP7P5, LRRC74BNL, RPS10P14, ZP3RP, RP11-508N22.9, RP13-210D15.4, RPL13P6, RPL23AP34, RPL23AP64, RP11-507M3.1, GPR79P, GUSBP2, CLVS2, CDH9, AC009120.3, RP11-574K11.31, CTD-2207L17.1,
RP11-433C9.3, SPINK7, UHRF2P1, FRRS1L, RAB40AL, RP11-6B6.3, OR51B5, BMS1P1, RPL23AP11, CTD-2313N18.7, PFN1P4, RP11-100G15.12, RP11-382B18.5, LRRC7, CCDC150P1, RP11-848G14.2, KRT18P60, RP11-697N18.3, BMS1P12, CYP4A27P, DPPA2P4, AC000095.12, OVOL1, FOXD3, RP11-84A14.6,
PDPK1, LAMP5, CYP4A26P, CTD-2285G11.1, CEACAM20, UBE2Q2P6, RP11-17M15.2, OR6F1, DEFB109B, RP11-613H2.1, ACSM4, SEPTIN14P19, KCNJ4, UBE2L2, RP11-403I13.9, UGT2B7, ANKRD18CP, ALPI, RP11-454P7.3, RP3-465N24.5, TMEM191C, ACKR5, DEFB109A, AC004381.8, SRGAP2,
UGT2B17, GOLGA8M, ZNF19, ENPP7P2, PFN1P3, RP11-77K12.5, RP11-741G21.1, FAM25A, C3orf85, MRPL35P3, PPP1R2P1, GRM5, CTXN2, SLC39A12, KRTAP5-2, ANTXRLP1, DUXAP8, HCG22, RP11-402G3.5, SCN2A, RPS21P4, INHCAP, GLUD1P2, CTC-295J13.3, ENPP7P4,
NBPF5P, RP11-303G3.6, PDE4DIPP4, AC007283.4, GLUD1P6, RP11-404P21.9, ZCCHC12, RP11-15B24.3, CTXND1, RP11-343C2.7, PTMAP5, CPLX3, CALML3, CALCB, LGALS9DP, SIGLEC22P, AC007272.3, PPP1R2, CCDC175, LCT, AC006116.20, COX7BP2, IQCC, PTP4A1P6, RP11-123K3.4,
EVX1, RP11-157L3.6, RNASE7, FAM3D, AP005242.1, RP11-182J1.14, GUCY2C, LDC1P, AC130709.1, TRIM26BP, TRGV1, ARSLP1, AGAP13P, STRIP1, ANOS2P, RP11-506K19.1, HNRNPA1P7, OR2A42, RPS10P28, NR2E3, RP4-614O4.11, KCNQ2, AF001550.9, RP11-586K12.13, BRINP3,
RP11-407P15.1, RSU1P2, GHRL, SLC68A1, KRT18P12, SI, OR2A4, FAM91A1, RP11-402G3.3, GLYCAM1, PARP4P3, ACSM5P1, PGBD4P3, RP11-815J4.6, MS4A15, RP11-672F9.1, ANKRD62P1, CA7, PTMAP4, XX-FW81066F1.2, RP11-260N14.1, RP11-474N8.9, FAM91A3P, RP4-533D7.3

Transcription factor: ZNF608 (zinc finger protein 608)
